Organism: Homo sapiens
Source: Rat Genome Database disease ontology annotations
Evidence codes: EXP inferred from experiment; IAGP association of genotype and phenotype; IEP expression pattern; ISO sequence orthology

Genes annotated directly (99):
- ACHE (acetylcholinesterase (Yt blood group)): EXP from CTD PMID:16470869
- ACSL6 (acyl-CoA synthetase long chain family member 6): EXP from CTD PMID:18316681
- ADORA2A (adenosine A2a receptor): EXP from CTD PMID:20799992
- AK5 (adenylate kinase 5): EXP from CTD PMID:18316681
- AKT1 (AKT serine/threonine kinase 1): EXP from CTD PMID:15982448 | susceptibility, IAGP PMID:15982448
- AOAH (acyloxyacyl hydrolase): EXP from CTD PMID:18316681
- ARC (activity regulated cytoskeleton associated protein): disease progression, ISO PMID:25959066
- ARRB2 (arrestin beta 2): EXP from CTD PMID:17233643
- ASTN2 (astrotactin 2): EXP from CTD PMID:18316681
- BDNF (brain derived neurotrophic factor): EXP from CTD PMID:20736000; ISO PMID:24407463; ISO PMID:31693929; 2 more
- CARTPT (CART prepropeptide): ISO PMID:28827541
- CAT (catalase): treatment, ISO PMID:24445072
- CCHCR1 (coiled-coil alpha-helical rod protein 1): EXP from CTD PMID:18316681
- CD4 (CD4 molecule): ISO PMID:25678251
- CD55 (CD55 molecule (Cromer blood group)): EXP from CTD PMID:18316681
- CD8A (CD8 subunit alpha): ISO PMID:25678251
- CDH13 (cadherin 13): EXP from CTD PMID:18316681
- CDK5 (cyclin dependent kinase 5): ISO PMID:28782589
- CENPCP1 (centromere protein C pseudogene 1): EXP from CTD PMID:18316681
- CFH (complement factor H): IEP PMID:22871478; ISO PMID:22871478
- COL28A1 (collagen type XXVIII alpha 1 chain): EXP from CTD PMID:18316681
- COMT (catechol-O-methyltransferase): EXP from CTD PMID:15274053 | susceptibility, IAGP PMID:15274053; IAGP PMID:17187009; IAGP PMID:21934638; 1 more
- CREB1 (cAMP responsive element binding protein 1): ISO PMID:28782589; ISO PMID:33961872 | treatment, ISO PMID:31900897
- CSMD1 (CUB and Sushi multiple domains 1): EXP from CTD PMID:18316681
- CUBN (cubilin): EXP from CTD PMID:18316681
- CYP2D6 (cytochrome P450 family 2 subfamily D member 6 (gene/pseudogene)): EXP from CTD PMID:18280655
- DCSTAMP (dendrocyte expressed seven transmembrane protein): EXP from CTD PMID:18316681
- DRD1 (dopamine receptor D1): EXP from CTD PMID:18363855
- DRD2 (dopamine receptor D2): EXP from CTD PMID:18363855
- DRD3 (dopamine receptor D3): EXP from CTD PMID:19940168
- DRD4 (dopamine receptor D4): EXP from CTD PMID:15274053
- EPHX1 (epoxide hydrolase 1): EXP from CTD PMID:19598248
- FHIT (fragile histidine triad diadenosine triphosphatase): EXP from CTD PMID:18316681
- FKBP15 (FKBP prolyl isomerase family member 15): EXP from CTD PMID:18316681
- FOS (Fos proto-oncogene, AP-1 transcription factor subunit): EXP from CTD PMID:19689456; ISO PMID:18834549; ISO PMID:24183790
- FOSB (FosB proto-oncogene, AP-1 transcription factor subunit): ISO PMID:27672362; ISO PMID:28782589; ISO PMID:31373119
- GABBR1 (gamma-aminobutyric acid type B receptor subunit 1): susceptibility, IAGP PMID:30143926
- GABRG2 (gamma-aminobutyric acid type A receptor subunit gamma2): EXP from CTD PMID:15772696 | sexual dimorphism, IAGP PMID:14569258
- GAD1 (glutamate decarboxylase 1): susceptibility, IAGP PMID:27967329
- GAD2 (glutamate decarboxylase 2): susceptibility, IAGP PMID:27967329
- GDNF (glial cell derived neurotrophic factor): EXP from CTD PMID:17356005; ISO PMID:37904065 | treatment, ISO PMID:23432945
- GRIA1 (glutamate ionotropic receptor AMPA type subunit 1): ISO PMID:37778205
- GRIA2 (glutamate ionotropic receptor AMPA type subunit 2): ISO PMID:16311338
- GRM2 (glutamate metabotropic receptor 2): EXP from CTD PMID:20211215
- GRM5 (glutamate metabotropic receptor 5): ameliorates, ISO PMID:18991866
- GSTM1 (glutathione S-transferase mu 1): EXP from CTD PMID:19254865
- GSTP1 (glutathione S-transferase pi 1): EXP from CTD PMID:15729709
- GSTT1 (glutathione S-transferase theta 1): EXP from CTD PMID:18186040
- HDAC8 (histone deacetylase 8): ISO PMID:25452209
- HS3ST4 (heparan sulfate-glucosamine 3-sulfotransferase 4): EXP from CTD PMID:18316681
- HTR1B (5-hydroxytryptamine receptor 1B): EXP from CTD PMID:10780831
- HTR3A (5-hydroxytryptamine receptor 3A): EXP from CTD PMID:19689456
- HTR6 (5-hydroxytryptamine receptor 6): EXP from CTD PMID:20705401
- IL6 (interleukin 6): ISO PMID:31282647
- LARGE1 (LARGE xylosyl- and glucuronyltransferase 1): EXP from CTD PMID:18316681
- LINGO2 (leucine rich repeat and Ig domain containing 2): EXP from CTD PMID:18316681
- MAP2K5 (mitogen-activated protein kinase kinase 5): EXP from CTD PMID:18316681
- MB (myoglobin): IEP PMID:12935649
- MTARC1 (mitochondrial amidoxime reducing component 1): EXP from CTD PMID:18316681
- MTARC2 (mitochondrial amidoxime reducing component 2): EXP from CTD PMID:18316681
- MYO5B (myosin VB): EXP from CTD PMID:18316681
- NOS1 (nitric oxide synthase 1): EXP from CTD PMID:15542708
- NPY1R (neuropeptide Y receptor Y1): EXP from CTD PMID:19566775; IAGP PMID:19566775
- NRG1 (neuregulin 1): EXP from CTD PMID:18316681
- NTRK2 (neurotrophic receptor tyrosine kinase 2): ISO PMID:31693929; ISO PMID:33961872; ISO PMID:34273388; 1 more
- OPRM1 (opioid receptor mu 1): EXP from CTD PMID:16402083
- OXT (oxytocin/neurophysin I prepropeptide): ISO PMID:28827541
- PCOLCE2 (procollagen C-endopeptidase enhancer 2): EXP from CTD PMID:18316681
- PDE4B (phosphodiesterase 4B): EXP from CTD PMID:18316681
- PDE4D (phosphodiesterase 4D): EXP from CTD PMID:18316681
- PDE6C (phosphodiesterase 6C): EXP from CTD PMID:18316681
- PDYN (prodynorphin): EXP from CTD PMID:16529859; IAGP PMID:16529859; ISO PMID:12523490; 3 more
- PICK1 (protein interacting with PRKCA 1): EXP from CTD PMID:17606663
- PLAT (plasminogen activator, tissue type): EXP from CTD PMID:15659235
- POU5F1 (POU class 5 homeobox 1): EXP from CTD PMID:18316681
- PRDM2 (PR/SET domain 2): EXP from CTD PMID:18316681
- PRKACA (protein kinase cAMP-activated catalytic subunit alpha): treatment, ISO PMID:31900897
- PRKG1 (protein kinase cGMP-dependent 1): EXP from CTD PMID:18316681
- PROKR2 (prokineticin receptor 2): EXP from CTD PMID:20576534
- PSD3 (pleckstrin and Sec7 domain containing 3): EXP from CTD PMID:18316681
- RALY (RALY heterogeneous nuclear ribonucleoprotein): EXP from CTD PMID:18316681
- RAPGEF5 (Rap guanine nucleotide exchange factor 5): EXP from CTD PMID:18316681
- RELA (RELA proto-oncogene, NF-kB subunit): EXP from CTD PMID:19689456
- RGS17 (regulator of G protein signaling 17): EXP from CTD PMID:18316681
- SERPINA5 (serpin family A member 5): EXP from CTD PMID:18316681
- SGCZ (sarcoglycan zeta): EXP from CTD PMID:18316681
- SH3RF3 (SH3 domain containing ring finger 3): EXP from CTD PMID:18316681
- SLC6A3 (solute carrier family 6 member 3): EXP from CTD PMID:12931138
- SLC6A4 (solute carrier family 6 member 4): EXP from CTD PMID:19689456
- SLC6A9 (solute carrier family 6 member 9): EXP from CTD PMID:17582620
- SMYD3 (SET and MYND domain containing 3): EXP from CTD PMID:18316681
- SNCA (synuclein alpha): EXP from CTD PMID:15542733 | treatment, ISO PMID:20551914
- TPH2 (tryptophan hydroxylase 2): ISO PMID:26747301
- TRPA1 (transient receptor potential cation channel subfamily A member 1): treatment, ISO PMID:38644533
- TRPM3 (transient receptor potential cation channel subfamily M member 3): EXP from CTD PMID:18316681
- TRPV1 (transient receptor potential cation channel subfamily V member 1): ISO PMID:20122992
- USP48 (ubiquitin specific peptidase 48): EXP from CTD PMID:18316681
- ZNF385D (zinc finger protein 385D): EXP from CTD PMID:18316681
- ZNF423 (zinc finger protein 423): EXP from CTD PMID:18316681

Shown not to apply (1):
- AKT1 : no association, IAGP PMID:31654273

Disease: amphetamine abuse
A substance abuse that involves the recurring use of amphetamines despite negative consequences.
Identifier: DOID:670
Synonyms: amphetamine-related disorder; amphetamine-related disorders; amphetamine use disorder
Parent terms: is a substance abuse
